Disease: hypogonadotropic hypogonadism 19 with or without anosmia
Species: Rattus norvegicus
Database: Rat Genome Database disease ontology annotations
Description: A hypogonadotropic hypogonadism that has material basis in heterozygous mutation in the DUSP6 gene on chromosome 12q22, sometimes in association with mutations in other genes.
Identifier: DOID:0090090
Synonyms: DUSP6-related condition; HH19
Parent terms: is a autosomal dominant disease; is a hypogonadotropic hypogonadism; is a Olfaction Disorders
Evidence codes: ISO sequence orthology

Genes annotated directly (1):
- Dusp6 (dual specificity phosphatase 6): ISO from OMIM
